Disease: microcephaly and chorioretinopathy 3
Species: Xenopus tropicalis
Database: Alliance of Genome Resources disease annotations
Description: A syndrome that is characterized by congenital microcephaly and chorioretinal dysplasia associated with poor vision and nystagmus and has material basis in compound heterozygous mutation in the TUBGCP4 gene.
Identifier: DOID:0080107
Synonyms: AUTOSOMAL RECESSIVE CHORIORETINOPATHY-MICROCEPHALY SYNDROME; MCCRP3; Microcephaly and Chorioretinopathy, Autosomal Recessive, 3; TUBGCP4-RELATED CONDITION; TUBGCP4-RELATED DISORDERS
Parent terms: is a autosomal recessive disease; is a Microcephaly and Chorioretinopathy
Evidence codes: IEA electronic annotation

Associated genes (1):
- tubgcp4 (tubulin gamma complex component 4): implicated via orthology, IEA based on TUBGCP4 (Hsa)
